meiotic spindle midzone assembly
Xenopus tropicalis, Gene Ontology annotations

The formation of the spindle midzone, the area in the center of the spindle where the spindle microtubules from opposite poles overlap, as a part of the process of meiosis.

Identifier: GO:0051257
Synonyms: meiotic spindle midzone biogenesis; meiotic spindle midzone biosynthesis; meiotic spindle midzone formation; spindle midzone assembly involved in meiosis; spindle midzone biogenesis involved in meiosis; spindle midzone biosynthesis involved in meiosis
Parent terms: is a spindle midzone assembly; is a meiotic cell cycle process; part of meiotic nuclear division
Aspect: biological process
Evidence codes: IBA biological aspect of ancestor

Genes annotated directly (1):
- incenp (inner centromere protein): involved in, IBA
